potassium:proton antiporter activity (GO:0015386)
Homo sapiens, miEAA, GO Annotations indirect mature

microRNAs (148):
hsa-miR-103a-3p, hsa-miR-106b-5p, hsa-miR-1199-3p, hsa-miR-1199-5p, hsa-miR-122-5p, hsa-miR-1227-3p, hsa-miR-1228-5p, hsa-miR-124-3p, hsa-miR-1270, hsa-miR-1292-3p, hsa-miR-1302, hsa-miR-132-5p, hsa-miR-147a, hsa-miR-1537-5p, hsa-miR-15a-5p, hsa-miR-15b-5p, hsa-miR-16-5p, hsa-miR-185-5p, hsa-miR-192-3p, hsa-miR-192-5p, hsa-miR-195-5p, hsa-miR-196a-5p, hsa-miR-196b-5p, hsa-miR-19a-3p, hsa-miR-19b-3p,
hsa-miR-21-5p, hsa-miR-2277-3p, hsa-miR-2277-5p, hsa-miR-23b-3p, hsa-miR-24-3p, hsa-miR-26b-5p, hsa-miR-3065-3p, hsa-miR-31-3p, hsa-miR-3134, hsa-miR-3180, hsa-miR-3180-3p, hsa-miR-3191-3p, hsa-miR-3196, hsa-miR-32-5p, hsa-miR-331-3p, hsa-miR-335-5p, hsa-miR-3662, hsa-miR-3689d, hsa-miR-369-3p, hsa-miR-374a-5p, hsa-miR-374b-5p, hsa-miR-3911, hsa-miR-3960, hsa-miR-421, hsa-miR-4252,
hsa-miR-4265, hsa-miR-4271, hsa-miR-4284, hsa-miR-4293, hsa-miR-4296, hsa-miR-4298, hsa-miR-4322, hsa-miR-4433b-3p, hsa-miR-4435, hsa-miR-4438, hsa-miR-4467, hsa-miR-4480, hsa-miR-4533, hsa-miR-4534, hsa-miR-4537, hsa-miR-455-3p, hsa-miR-455-5p, hsa-miR-4634, hsa-miR-4683, hsa-miR-4703-3p, hsa-miR-4706, hsa-miR-4718, hsa-miR-4725-3p, hsa-miR-4747-5p, hsa-miR-4749-5p,
hsa-miR-4793-3p, hsa-miR-4999-5p, hsa-miR-508-5p, hsa-miR-5186, hsa-miR-5196-5p, hsa-miR-541-3p, hsa-miR-548a-5p, hsa-miR-548ab, hsa-miR-548ad-5p, hsa-miR-548ae-5p, hsa-miR-548ak, hsa-miR-548am-5p, hsa-miR-548ap-5p, hsa-miR-548aq-5p, hsa-miR-548ar-5p, hsa-miR-548as-5p, hsa-miR-548au-5p, hsa-miR-548av-5p, hsa-miR-548ay-5p, hsa-miR-548b-5p, hsa-miR-548bb-5p, hsa-miR-548c-5p, hsa-miR-548d-5p, hsa-miR-548h-5p, hsa-miR-548i,
hsa-miR-548j-5p, hsa-miR-548k, hsa-miR-548l, hsa-miR-548m, hsa-miR-548o-5p, hsa-miR-548w, hsa-miR-548y, hsa-miR-559, hsa-miR-562, hsa-miR-5692b, hsa-miR-5692c, hsa-miR-5697, hsa-miR-574-5p, hsa-miR-596, hsa-miR-6134, hsa-miR-620, hsa-miR-644a, hsa-miR-6499-3p, hsa-miR-6512-3p, hsa-miR-654-5p, hsa-miR-661, hsa-miR-665, hsa-miR-6720-5p, hsa-miR-6751-3p, hsa-miR-6780b-5p,
hsa-miR-6783-5p, hsa-miR-6786-5p, hsa-miR-6787-3p, hsa-miR-6807-5p, hsa-miR-6814-5p, hsa-miR-6816-5p, hsa-miR-6830-5p, hsa-miR-6840-3p, hsa-miR-6849-3p, hsa-miR-6851-5p, hsa-miR-6867-5p, hsa-miR-6880-5p, hsa-miR-7151-3p, hsa-miR-766-3p, hsa-miR-7703, hsa-miR-7845-5p, hsa-miR-7977, hsa-miR-8054, hsa-miR-8072, hsa-miR-8082, hsa-miR-92a-3p, hsa-miR-92b-3p, hsa-miR-93-5p
